microRNA set: AGUGCUG
Species: Homo sapiens
Database: miEAA, miRBase Seed family mature

microRNAs (1):
hsa-miR-512-3p
